Organism: Mus musculus
Source: Gene Ontology annotations
Aspect: molecular function
Evidence codes: ISO sequence orthology

Genes annotated directly (2):
- Cyp4a12a (cytochrome P450, family 4, subfamily a, polypeptide 12a): enables, ISO
- Cyp4a12b (cytochrome P450, family 4, subfamily a, polypeptide 12B): enables, ISO

Further genes annotated to more specific terms (14):
- Cyp4f15 (cytochrome P450, family 4, subfamily f, polypeptide 15)
- Cyp4f18 (cytochrome P450, family 4, subfamily f, polypeptide 18)
- Cyp4f14 (cytochrome P450, family 4, subfamily f, polypeptide 14)
- Cyp4b1 (cytochrome P450, family 4, subfamily b, polypeptide 1)
- Cyp4a29 (cytochrome P450, family 4, subfamily a, polypeptide 29)
- Cyp4a32 (cytochrome P450, family 4, subfamily a, polypeptide 32)
- Cyp4f40 (cytochrome P450, family 4, subfamily f, polypeptide 40)
- Cyp2u1 (cytochrome P450, family 2, subfamily u, polypeptide 1)
- Cyp4a31 (cytochrome P450, family 4, subfamily a, polypeptide 31)
- Cyp1a1 (cytochrome P450, family 1, subfamily a, polypeptide 1)
- Cyp4a10 (cytochrome P450, family 4, subfamily a, polypeptide 10)
- Cyp4a30b (cytochrome P450, family 4, subfamily a, polypeptide 30b)
- Cyp4a14 (cytochrome P450, family 4, subfamily a, polypeptide 14)
- Cyp4v3 (cytochrome P450, family 4, subfamily v, polypeptide 3)

GO term: fatty acid omega-hydroxylase activity
Catalysis of the reaction: an omega-methyl fatty acid + O2 + reduced [NADPH--hemoprotein reductase] = an omega-hydroxy fatty acid + H+ + H2O + oxidized [NADPH--hemoprotein reductase].
Identifier: GO:0120250
Parent terms: is a oxidoreductase activity, acting on paired donors, with incorporation or reduction of molecular oxygen, reduced flavin or flavoprotein as one donor, and incorporation of one atom of oxygen
Child terms with annotated genes: long-chain fatty acid omega-hydroxylase activity (15); very long-chain fatty acid omega-hydroxylase activity (1); medium-chain fatty acid omega-hydroxylase activity (10)
